Organism: Homo sapiens
Source: Rat Genome Database disease ontology annotations
Evidence codes: EXP inferred from experiment; IAGP association of genotype and phenotype

Genes annotated directly (1):
- EPX (eosinophil peroxidase): EXP from CTD; IAGP from ClinVar; IAGP from OMIM; 1 more

Disease: Presentey Anomaly
Identifier: DOID:9006769
Synonyms: eosinophil peroxidase deficiency; EPXD; partial eosinophil peroxidase deficiency; Peroxidase and Phospholipid Deficiency in Eosinophils
Parent terms: is a leukocyte disease
